Organism: Drosophila melanogaster
Source: FlyBase gene groups

Members (53):
- mRpL4 (mitochondrial ribosomal protein L4)
- mRpL35 (mitochondrial ribosomal protein L35)
- mRpL17 (mitochondrial ribosomal protein L17)
- mRpL14 (mitochondrial ribosomal protein L14)
- mRpL30 (mitochondrial ribosomal protein L30)
- mRpL16 (mitochondrial ribosomal protein L16)
- mRpL22 (mitochondrial ribosomal protein L22)
- mRpL51 (mitochondrial ribosomal protein L51)
- mRpL10 (mitochondrial ribosomal protein L10)
- mRpL20 (mitochondrial ribosomal protein L20)
- mRpL24 (mitochondrial ribosomal protein L24)
- mRpL48 (mitochondrial ribosomal protein L48)
- mRpL40 (mitochondrial ribosomal protein L40)
- mRpL43 (mitochondrial ribosomal protein L43)
- mRpL55 (mitochondrial ribosomal protein L55)
- mRpL18 (mitochondrial ribosomal protein L18)
- mRpL36 (mitochondrial ribosomal protein L36)
- mRpL2 (mitochondrial ribosomal protein L2)
- mRpL53 (mitochondrial ribosomal protein L53)
- mRpL38 (mitochondrial ribosomal protein L38)
- mRpL21 (mitochondrial ribosomal protein L21)
- mRpL46 (mitochondrial ribosomal protein L46)
- mRpL52 (mitochondrial ribosomal protein L52)
- mRpL3 (mitochondrial ribosomal protein L3)
- mRpL47 (mitochondrial ribosomal protein L47)
- CG14817 (uncharacterized protein)
- mRpL39 (mitochondrial ribosomal protein L39)
- mRpL13 (mitochondrial ribosomal protein L13)
- mRpL32 (mitochondrial ribosomal protein L32)
- mRpL11 (mitochondrial ribosomal protein L11)
- mRpL12 (mitochondrial ribosomal protein L12)
- mRpS30 (mitochondrial ribosomal protein S30)
- mRpL27 (mitochondrial ribosomal protein L27)
- mRpL49 (mitochondrial ribosomal protein L49)
- mRpL33 (mitochondrial ribosomal protein L33)
- mRpL28 (mitochondrial ribosomal protein L28)
- mRpL19 (mitochondrial ribosomal protein L19)
- mRpL42 (mitochondrial ribosomal protein L42)
- mRpL9 (mitochondrial ribosomal protein L9)
- CRIF (CR6-interacting factor)
- mRpL50 (mitochondrial ribosomal protein L50)
- mRpL54 (mitochondrial ribosomal protein L54)
- mRpL34 (mitochondrial ribosomal protein L34)
- mRpS18A (mitochondrial ribosomal protein S18A)
- mRpL37 (mitochondrial ribosomal protein L37)
- mRpL41 (mitochondrial ribosomal protein L41)
- mRpL15 (mitochondrial ribosomal protein L15)
- CG6094 (uncharacterized protein)
- mRpL1 (mitochondrial ribosomal protein L1)
- mRpL45 (mitochondrial ribosomal protein L45)
- mRpL23 (mitochondrial ribosomal protein L23)
- mRpL44 (mitochondrial ribosomal protein L44)
- mt:lrRNA

Gene group: Mitochondrial large ribosomal subunit (MRPL)
Identifier: FBgg0000181
Parent terms: subgroup of Mitochondrial ribosomal subunits (MRP)
